Organism: Homo sapiens
Source: miEAA, miRWalk GO mature

microRNAs (57):
hsa-let-7b-5p, hsa-let-7e-5p, hsa-miR-1-3p, hsa-miR-103a-3p, hsa-miR-1180-3p, hsa-miR-1226-3p, hsa-miR-1229-3p, hsa-miR-124-3p, hsa-miR-1260b, hsa-miR-1296-5p, hsa-miR-1301-3p, hsa-miR-130b-3p, hsa-miR-130b-5p, hsa-miR-149-5p, hsa-miR-155-5p, hsa-miR-15a-5p, hsa-miR-16-5p, hsa-miR-183-5p, hsa-miR-186-5p, hsa-miR-18a-3p, hsa-miR-18a-5p, hsa-miR-1914-5p, hsa-miR-192-5p, hsa-miR-193b-3p, hsa-miR-196a-5p,
hsa-miR-197-3p, hsa-miR-19b-3p, hsa-miR-20a-5p, hsa-miR-215-5p, hsa-miR-222-3p, hsa-miR-24-3p, hsa-miR-26b-5p, hsa-miR-29a-3p, hsa-miR-30a-5p, hsa-miR-31-3p, hsa-miR-31-5p, hsa-miR-320a-3p, hsa-miR-324-3p, hsa-miR-324-5p, hsa-miR-335-5p, hsa-miR-339-5p, hsa-miR-34a-5p, hsa-miR-423-3p, hsa-miR-455-3p, hsa-miR-484, hsa-miR-500a-5p, hsa-miR-501-3p, hsa-miR-503-5p, hsa-miR-615-3p, hsa-miR-7-5p,
hsa-miR-744-5p, hsa-miR-885-5p, hsa-miR-92a-3p, hsa-miR-93-3p, hsa-miR-93-5p, hsa-miR-99a-5p, hsa-miR-99b-5p

microRNA set: GO0006271 dna strand elongation involved in dna replication
